Organism: Mus musculus
Source: miEAA, GO Annotations indirect mature

microRNAs (36):
- mmu-miR-10a-5p
- mmu-miR-10b-5p
- mmu-miR-1195
- mmu-miR-1199-5p
- mmu-miR-124-3p
- mmu-miR-128-3p
- mmu-miR-149-5p
- mmu-miR-185-5p
- mmu-miR-24-3p
- mmu-miR-26a-5p
- mmu-miR-298-5p
- mmu-miR-3066-5p
- mmu-miR-3082-5p
- mmu-miR-3089-5p
- mmu-miR-339-5p
- mmu-miR-340-5p
- mmu-miR-342-3p
- mmu-miR-3473a
- mmu-miR-376c-3p
- mmu-miR-377-3p
- mmu-miR-425-5p
- mmu-miR-453
- mmu-miR-466b-3p
- mmu-miR-466c-3p
- mmu-miR-466h-3p
- mmu-miR-466l-3p
- mmu-miR-466p-3p
- mmu-miR-665-3p
- mmu-miR-669h-3p
- mmu-miR-669k-3p
- mmu-miR-706
- mmu-miR-709
- mmu-miR-741-3p
- mmu-miR-804
- mmu-miR-876-5p
- mmu-miR-882

microRNA set: 1-acylglycerol-3-phosphate O-acyltransferase activity (GO:0003841)
